glucosylceramidase activity
Danio rerio, Gene Ontology annotations

Catalysis of the reaction: D-glucosyl-N-acylsphingosine + H2O = D-glucose + N-acylsphingosine.

Identifier: GO:0004348
Parent terms: is a glycosylceramidase activity
Aspect: molecular function
Evidence codes: IBA biological aspect of ancestor; IDA direct assay; IEA electronic annotation

Genes annotated directly (4):
- gba1 (glucosylceramidase beta 1): enables, IDA PMID:26376862; IEA; IBA
- lctlb (lactase like b): enables, IEA
- gba2 (glucosylceramidase beta 2): enables, IEA
- lctla (lactase like a): enables, IEA
